Organism: Xenopus laevis
Source: Alliance of Genome Resources disease annotations
Evidence codes: IEA electronic annotation

Associated genes (26):
- ace.L (angiotensin I converting enzyme L homeolog): implicated via orthology, IEA based on ACE (Hsa)
- adipoq.L (adiponectin, C1Q and collagen domain containing L homeolog): marker via orthology, IEA based on ADIPOQ (Hsa)
- adipoq.S (adiponectin, C1Q and collagen domain containing S homeolog): marker via orthology, IEA based on ADIPOQ (Hsa)
- cat.2.L (catalase, gene 2 L homeolog): marker via orthology, IEA based on CAT (Hsa)
- cat.2.S (catalase, gene 2 S homeolog): marker via orthology, IEA based on CAT (Hsa)
- cat.3.L (catalase, gene 3 L homeolog): marker via orthology, IEA based on CAT (Hsa)
- cat.3.S (catalase, gene 3 S homeolog): marker via orthology, IEA based on CAT (Hsa)
- cat.L (catalase, gene 1 L homeolog): marker via orthology, IEA based on CAT (Hsa)
- cyp3a4.2.L (cytochrome P450 family 3 subfamily A member 4, gene 2 L homeolog): implicated via orthology, IEA based on CYP3A4 (Hsa)
- cyp3a4.L (cytochrome P450 family 3 subfamily A member 4, gene 1 L homeolog): implicated via orthology, IEA based on CYP3A4 (Hsa)
- f2.L (coagulation factor II, thrombin L homeolog): marker via orthology, IEA based on F2 (Hsa)
- f2.S (coagulation factor II, thrombin S homeolog): marker via orthology, IEA based on F2 (Hsa)
- igf1.L (insulin like growth factor 1 L homeolog): marker via orthology, IEA based on IGF1 (Hsa)
- igf1.S (insulin like growth factor 1 S homeolog): marker via orthology, IEA based on IGF1 (Hsa)
- il18.L (interleukin 18 gene 1 L homeolog): marker via orthology, IEA based on IL18 (Hsa)
- il18.S (interleukin 18 gene 1 S homeolog): marker via orthology, IEA based on IL18 (Hsa)
- il1b.L (interleukin 1 beta L homeolog): marker via orthology, IEA based on IL1B (Hsa)
- il1b.S (interleukin 1 beta S homeolog): marker via orthology, IEA based on IL1B (Hsa)
- il6.L (interleukin 6 L homeolog): marker via orthology, IEA based on IL6 (Hsa)
- il6.S (interleukin 6 S homeolog): marker via orthology, IEA based on IL6 (Hsa)
- mthfr.L (methylenetetrahydrofolate reductase (NAD(P)H) L homeolog): implicated via orthology, IEA based on MTHFR (Hsa)
- mthfr.S (methylenetetrahydrofolate reductase (NAD(P)H) S homeolog): implicated via orthology, IEA based on MTHFR (Hsa)
- pomc.L (proopiomelanocortin L homeolog): implicated via orthology, IEA based on POMC (Hsa)
- pomc.S (proopiomelanocortin S homeolog): implicated via orthology, IEA based on POMC (Hsa)
- serpine1.L (serpin peptidase inhibitor, clade E (nexin, plasminogen activator inhibitor type 1), member 1 L homeolog): implicated via orthology, IEA based on SERPINE1 (Hsa)
- serpine1.S (serpin peptidase inhibitor, clade E (nexin, plasminogen activator inhibitor type 1), member 1 S homeolog): implicated via orthology, IEA based on SERPINE1 (Hsa)

Disease: familial Mediterranean fever
An autoinflammatory disease characterized by recurrent episodes of fever and acute inflammation of the membranes lining the abdomen, joints and lungs; that has material basis in mutations in the MEFV gene, which encodes the protein pyrin.
Identifier: DOID:2987
Synonyms: benign paroxysmal peritonitis; Familial Paroxysmal Polyserositis; FAMILIAL PERIODIC FEVER; FMF; Periodic Disease; periodic diseases
Parent terms: is a autosomal genetic disease; is a Hereditary Autoinflammatory Diseases
